# Fanconi anemia complementation group I

Organism: Caenorhabditis elegans
Source: Alliance of Genome Resources disease annotations
Evidence codes: IEA electronic annotation

A Fanconi anemia that has material basis in homozygous or compound heterozygous mutation in the FANCI gene on chromosome 15q26.

Associated genes (1):
- fnci-1 (FANCI helical domain-containing protein): implicated via orthology, IEA based on FANCI (Hsa)

Identifier: DOID:0111091
Synonyms: FANCI; FANCI-related disorder
Parent terms: is a autosomal recessive disease; is a Fanconi anemia
